cardiogenic plate morphogenesis
Bos taurus, Gene Ontology annotations

The process in which the anatomical structures of the cardiogenic plate are generated and organized. The cardiogenic plate is the first recognizable structure derived from the heart field.

Identifier: GO:0003142
Synonyms: cardiac crescent morphogenesis
Parent terms: is a anatomical structure morphogenesis; part of heart morphogenesis
Aspect: biological process
Evidence codes: IEA electronic annotation

Genes annotated directly (1):
- SOX17 (SRY-box transcription factor 17): involved in, IEA
